Organism: Danio rerio
Source: ZFIN single-gene phenotypes, by affected structure or process
Aspect: zebrafish anatomy

Genes whose perturbation gives this phenotype (5):
- hsbp1b (heat shock factor binding protein 1b): (increased amount) WT + MO2-hsbp1b ZDB-PUB-140303-9; (increased amount) WT + MO1-hsbp1b ZDB-PUB-140303-9
- net1 (neuroepithelial cell transforming 1): (ventral region increased distribution) WT + MO1-net1 ZDB-PUB-161204-10
- ccdc136b (coiled-coil domain containing 136b): (ventral region decreased distribution) TU + MO1-ccdc136b ZDB-PUB-160802-6
- pou5f3 (POU domain, class 5, transcription factor 3): (decreased size) pou5f3<hi349Tg/hi349Tg> ZDB-PUB-060616-57
- marcksb (myristoylated alanine-rich protein kinase C substrate b): (decreased distribution) AB + MO1-marcksb ZDB-PUB-190924-12; (decreased amount) AB + MO1-marcksb ZDB-PUB-190924-12

Phenotype: non neural ectoderm
Identifier: ZFA:0001178
Synonyms: ventral ectoderm
Parent terms: is a anatomical entity; is a portion of tissue; part of ectoderm
